sympathetic neuron, lung
Homo sapiens, Human Reference Atlas ASCT+B tables

Located in: pulmonary nerve plexus
Organ: lung

Gene markers (1):
- TUBB3 (tubulin beta 3 class III)
